ZNF461 (zinc finger protein 461)
Homo sapiens, ChEA3 tissue library, all tissues

Content: genes co-expressed with the factor in samples of this tissue

Co-expressed genes (300):
ZNF8, PIWIL3, RP11-2I17.1, NKX2-1, ZNF329, TMEM210, LRRC36, TCF23, ZBTB8B, ZKSCAN3, DLL1, LMNTD1, AC111200.2, ZNF726, CHRNA7, AP4S1, ZNF793, ZNF99, GRK4, RP11-111M22.2, RP11-15G8.1, LRMDA, RAD52, RP11-307A17.2, AL353898.1,
RP11-210N13.1, HMGB1P28, AC110926.4, CCDC27, AC006116.13, KCTD19, PKD1L2, ZNF519, ZNF713, ZNF284, USHBP1, CLCNKB, SPP2, RP11-153M7.3, TRO, DRAXIN, SOX4, ZNF85, PGBD1, YWHAQP5, ZNF382, RP11-362F19.2, GSTT4, VWA5B1, HINFP,
WNT9B, CA5A, PCDHGA8, MORN3, TMEM213, C2orf81, CFAP97D1, COX18, RP11-77H9.1, RO60, AL365202.1, ZNF483, MSANTD1, RP11-1016B18.1, LHFPL5, OPRD1, MDS2, NT5DC3, HCAR1, TRIM73, TMEM105, OLA1P2, LRTOMT, AP006285.1, AP006285.2,
HRH4, RGPD5, RPAIN, RPL21P135, ZNG1F, CATSPERG, P2RX5-TAX1BP3, AL645728.1, ZNF665, MIMS1, C2orf92, CERS5, RP11-617J18.1, SPACA6, AE000660.4, ZNF470, ZNF157, KCNG4, ZNF557, ZNF785, SFTA3, PDE6A, GTF2IRD2, RDH13, ZNF667,
CFAP74, PNLIPP1, PLA2G2C, CTB-134H23.3, CRYZL1, DAAM1, HEATR4, GPALPP1, CABP4, GNRHR2, IRGQ, ABHD1, SKA1, KB-1980E6.2, TMEM266, DISP2, ZNF253, ZNF568, ZNF527, GSX1, ACTG1P17, OR7D2, CRX, ATP1A4, SERF1A,
PCDHB1, RP11-229P13.2, IZUMO2, RP11-515E23.1, OLA1P3, SAG, PGM5P2, ZNF549, RP11-583F2.1, ZFP64, RNF125, ZNF570, OTUD6A, ZNF835, ZNF19, NUP42, RP11-455G16.1, PGBD4, SLC9A4, MEIOC, KIAA2012, RPS6P20, C12orf60, RP5-1000K24.2, LINC02210,
ZNF627, TRAPPC2, INSYN1, ZSCAN2, ZNF442, F2RL3, ZNF70, EIF3EP2, RRN3P3, ZNF383, AC010287.1, SMIM31, FBXW12, LATS1, NUGGC, CTC-543D15.1, RP11-74M13.4, PDE4C, PXYLP1, KCNMB1, VENTXP4, RP1-34L19.1, FAM221A, FBXO27, TATDN3,
CRYBB2P1, AFG2A, RPLP0P2, RNFT2, C4orf36, SRSF12, ZNF20, DDX50P1, AC074019.2, PCDHA9, MAP3K13, POU5F2, AS3MT, HERC2P5, RP11-54D18.4, RP11-568K15.1, CTC-281F24.3, C5AR2, RAD51D, RP11-551L14.4, ZNF286B, AC004076.7, RP11-180I4.1, CCNB3P1, HDIP1,
IFT38, ZNF419, CLCN3P1, OR4C2P, TLR3, CYP2AC1P, BOLA3, LRCH3, KRTAP9-6, IGHVII-30-43, MTND4P30, GABPB2, AL049794.1, FER1L5, CTD-2521M24.4, GEMIN6, MDM4, RP11-492D6.3, RP11-646I6.3, OR2B2, CCDC150, PKD2L2, COL9A1, AC009967.3, RP11-486A14.1,
ZNF790, IFT22, CASP16P, C6orf141, TSSC2, ZNF90P3, C1orf167, LRRC49, STMP1, TMC7, ERAS, CNR2, WDR93, ZNF233, CTB-85P21.1, KIF3A, CRPPA, RP11-820K3.3, ZNF430, MISO1, ZNF100, PLEKHD1, PPP5D1P, PIP5KL1, ZNF716,
SUZ12P1, TAF1L, FBXL20, RP4-701O16.5, CTD-3018O17.6, RPS3P1, IFT81, ZNF626, TSPAN10, CLCN2, SYAP1, RP11-484L7.2, PAPLN, DCDC1, MPV17L, SLC25A21, SGSM1, PCDHB13, RP11-339B9.1, RP11-631M6.2, AL354828.2, FUT1, HERC2P8, ASCL1, KLC3,
MAGI2, COA8, ATP23, AC156455.2, ZNF814, GLB1L3, DDX25, C2orf68, ZNF850, CTD-3006G17.2, TBCCD1, RP4-669P10.19, CEP57, MIXL1, THAP6, POLN, FAM177A1, CCDC142, NYAP2, ZNF674, CSTL1, TADA2A, CYP1A2, FGD4, SEC14L6
